Schaaf-Yang syndrome
Caenorhabditis elegans, Alliance of Genome Resources disease annotations

A syndrome characterized by delayed psychomotor development, impaired intellectual development, hypotonia, and behavioral abnormalities that has material basis in heterozygous mutation in the maternally imprinted gene MAGEL2 on chromosome 15q11.2.

Identifier: DOID:0111715
Synonyms: Chitayat-Hall syndrome; distal arthrogryposis with hypopituitarism, mental retardation, and facial anomalies; MAGEL2-related condition; MAGEL2-related Prader-Willi-like syndrome; MAGEL2-related PWLS; Prader-Willi-like syndrome
Parent terms: is a distal arthrogryposis; is a intellectual disability; is a Prader-Willi syndrome; is a Craniofacial Abnormalities; is a hypopituitarism
Evidence codes: IEA electronic annotation

Associated genes (1):
- gex-2 (Cytoplasmic FMR1-interacting protein homolog): marker via orthology, IEA based on CYFIP1 (Hsa)
